Organism: Homo sapiens
Source: ChEA3 tissue library, lymphatic
Content: genes co-expressed with the factor in samples of this tissue

Co-expressed genes (300):
FAM227A, AP006285.1, AP006285.2, GOSR1, ZNF169, ZBTB8B, ZNF766, HERC2P8, HERC2P5, GABPB2, ZNF382, FAM161A, CFAP54, TLCD3B, GCM1, ZNF347, VPS53, ZNF431, C6orf163, ZNF850, RP11-74M13.4, SLC35E3, FAAP24, ZNF587, XPNPEP3,
AC009967.3, MAST1, RIMS2, CEP126, SLC15A1, RP11-2I17.1, ASB3, LRTOMT, KBTBD12, ASTN2, CCNB3P1, MYT1L, GUSBP3, RSPH3, RP4-673D20.3, RP11-617J18.1, ZNF667, AC010287.1, TAS2R4, ZNF426, LRRC10, SYT12, ANKLE2, MAEL, ASB11,
LPAR4, LPO, SEH1L, MAK, SPATA31G1, ZNF26, RP11-293B7.1, SRPK3, LINC03042, CIMIP5, ETFBKMT, ZNF791, ZFP42, CTD-3105H18.14, MYO15A, PIP5KL1, CHRNA6, SCN11A, RP1-296G17.3, KCNH6, KCNC4, ZBTB8A, C2CD3, ZNF264, CDH7,
BNIPL, KPNA5, ANKRD36B, DPYSL5, KLF2P4, MGAT4C, PDZD7, RP11-1016B18.1, SEZ6, TRIM72, TBC1D8B, EXOSC6, PIAS2, NANOGP1, NEDD4, SPATA31A7, VWC2, CFAP74, OTUD3, H3P16, ZNF90P3, RPGRIP1L, POLR2J2, SACK1F, PSMA6P1,
PALS2, CTD-2206N4.4, LLNLF-187D8.1, SLC36A2, LRRC57, KCNH1, CELF4, RIC3, FAXC, AMER2, GON4L, HTRA4, POMZP3, RPH3A, KCNK12, RP11-360O19.5, TP53TG5, CCDC187, POLR3DP1, ZNF665, CYP27C1, METTL2B, DPPA4, GRID2IP, C3orf62,
HNRNPA1P15, RP11-44F14.1, TMEM45A, GRK7, PCNPP5, RP11-203I2.2, HSPB9, GTF2IP11, TBC1D32, ZNF713, RP11-749H20.3, RP11-354K4.1, SLC47A2, FEM1A, TRIM73, TRIM45, TTL, SSXP10, POU5F1P4, SPACA6, APOBEC2, CUX2, MARVELD3, FTO, RP11-486B10.4,
CNPY1, THAP12P1, SMIM18, RP13-638C3.6, ZNF549, PCDHGB6, AC004980.9, SPATA33, FSIP2, TRPM6, ZNF814, BARHL1, GDPGP1, PHB1P5, DUX4L32, UNC79, PBOV1, RP11-234A1.1, SPATA2P1, SLC9A7P1, ICA1L, FAM228B, WDR97, NUBPL, ASIC4,
GRM6, L1TD1, NIM1K, RP11-762H8.2, CABP7, DFFB, RAC1P2, MYO18A, H4C15, SHC3, CHST9, CNKSR2, MTCO3P43, NUFIP1P1, CNNM1, ELAVL3, PKIB, LCTL, BEST2, REPS1, RP11-307A17.2, RP11-404F10.6, PGBD4, VTI1BP4, PVRIG2P,
EYS, TMEM145, RP11-666O2.4, ESRRG, ERCC6, CYP2D8P, KIAA1328, METTL21A, RP11-65E22.2, CHRNB4, POLR2J3, ZNF273, AC005477.1, ALG1L1P, MTCO1P21, AC092568.1, ELOA3BP, AC104131.1, TSPAN10, CBLL2, ZNF587B, RP11-560B16.5, STPG1, SLED1, RP1-179P9.3,
RILPL1, XPOTP1, MSI1, RP1-136J15.5, TCERG1L, DLX4, TMEM266, ZNF859P, HNRNPH1P3, RPL18AP15, MTND5P8, EZH2P1, RP3-481A17.1, BRAFP1, RP11-311D14.1, HMGB1P46, CCER2, SNRPD2P1, CTC-575C13.4, AL590235.1, AL357140.1, C2orf69P3, SOD2P1, FZD3, FAM166AP2,
RP11-447H19.2, CUL4AP1, MSH4, VN1R69P, AKIRIN1P1, RP11-272P10.3, CELF3, YPEL5P3, RPS3AP34, CRHR2, SAGE2P, REXO1L6P, MTND1P35, UBE2V1P11, UNCX, RP11-568G20.2, ATOH1, SALL3, RP11-321E2.7, NEUROD4, GRXCR1, RP11-551G24.3, DYNLL1P1, CRIPTOP2, LUZP4,
KCTD9P3, EIF4BP2, AL356806.3, SGO1P1, ADAM24P, RP11-321E2.9, OR4C13, CICP9, SOX1, AP000361.2, AC136352.2, PSAPL1, AC004022.8, KCND2, RP11-321E2.8, AC104057.1, AK4P6, USH1G, SPATA46, H2BP1, USH2A, CEACAMP11, ADAMTSL3, RP11-552O4.2, NACA2

Transcription factor: ZNF70 (zinc finger protein 70)
